lymphatic endothelial cell differentiation
Rattus norvegicus, Gene Ontology annotations

The process in which a venous blood vessel endothelial cell acquires specialized features of a lymphatic vessel endothelial cell, a thin flattened cell that lines the inside surfaces of lymph vessels.

Identifier: GO:0060836
Parent terms: is a endothelial cell differentiation; part of lymph vessel development
Child terms with annotated genes: lymphatic endothelial cell fate commitment (3)
Aspect: biological process
Evidence codes: IEA electronic annotation; ISO sequence orthology

Genes annotated directly (7):
- Acvr2b (activin A receptor type 2B): involved in, ISO
- Acvrl1 (activin A receptor like type 1): involved in, ISO
- Bmpr2 (bone morphogenetic protein receptor type 2): involved in, ISO
- Prox1 (prospero homeobox 1): acts upstream of or within, ISO | involved in, IEA; ISO
- Prox2 (prospero homeobox 2): involved in, IEA
- Sox18 (SRY-box transcription factor 18): acts upstream of or within, ISO
- Tie1 (tyrosine kinase with immunoglobulin-like and EGF-like domains 1): acts upstream of or within, ISO

Further genes annotated to more specific terms (2):
- Nr2f2 (nuclear receptor subfamily 2, group F, member 2)
- Pdpn (podoplanin)
